Organism: Homo sapiens
Source: miEAA, miRPathDB GO Biological process mature

microRNAs (1):
hsa-miR-4467

microRNA set: embryonic body morphogenesis
